GASTRIN PATHWAY
Homo sapiens, PTMsigDB

Category: NetPath pathway sites

Proteins with sites that go up (14):
- RPS6 (ribosomal protein S6): S235 up; S236 up
- KIT (KIT proto-oncogene, receptor tyrosine kinase): Y703 up; Y721 up
- CHUK (component of inhibitor of nuclear factor kappa B kinase complex): S176 up; S180 up
- NFKBIA (NFKB inhibitor alpha): S32 up
- ITGB1 (integrin subunit beta 1): Y783 up
- CDKN1A (cyclin dependent kinase inhibitor 1A): S146 up
- IKBKB (inhibitor of nuclear factor kappa B kinase subunit beta): S177 up; S181 up
- SLC9A3 (solute carrier family 9 member A3): S555 up
- NOS3 (nitric oxide synthase 3): S1177 up
- PPARG (peroxisome proliferator activated receptor gamma): S84 up
- GSK3B (glycogen synthase kinase 3 beta): S9 up
- PRKACA (protein kinase cAMP-activated catalytic subunit alpha): T198 up
- CDKN1B (cyclin dependent kinase inhibitor 1B): S10 up
- PTPN11 (protein tyrosine phosphatase non-receptor type 11): Y580 up
